# TG(20:4(5Z,8Z,11Z,14Z)/14:1(9Z)/18:3(9Z,12Z,15Z))

Organism: Homo sapiens
Source: Harmonizome dataset HMDB Metabolites of Enzymes
Set type: metabolite
Association: protein-metabolite associations by manual literature curation
Measurement: association by literature curation

Genes (34):
APOA1 APOA4 APOA5 APOB APOC3 APOE CD36 CEL CES1 CETP CPT1A CPT1B CPT2 DGAT1 DGAT2 LIPA LIPC LIPE LIPF LIPG LPL MGLL MOGAT1 MOGAT2 MOGAT3
MTTP P4HB PLB1 PNLIP PNLIPRP1 PNLIPRP2 PNPLA3 PNPLA4 SLC27A1

Link: http://www.hmdb.ca/metabolites/HMDB54093
